# movement disease

Organism: Rattus norvegicus
Source: Rat Genome Database disease ontology annotations
Further genes annotated only to more specific terms: 1274
Evidence codes: ISO sequence orthology; ISS sequence or structural similarity

A brain disease that is characterized by a clinical syndrome of either hyperkinetic movement or hyperkinetic movement unrelated to weakness or spasticity.

Genes annotated directly (208):
- Med12: ISO from ClinVar PMID:25741868
- Wac (WW domain containing adaptor with coiled-coil): ISO from ClinVar PMID:25741868
- Cyp1b1: ISO from ClinVar PMID:10655546
- Fig4: ISO from ClinVar PMID:28492532
- Col3a1: ISO from ClinVar PMID:25741868
- Tsen2: ISO from CTD PMID:18711368
- Ache: ISO from CTD PMID:19628251
- Col5a1: ISO from ClinVar PMID:28492532
- Mars1: ISO from ClinVar PMID:25741868
- Tnfrsf13b: ISO from ClinVar PMID:17697196
- Cubn: ISO from ClinVar PMID:25741868
- Vps13a: ISO from ClinVar PMID:25741868
- Atp2b3 (ATPase plasma membrane Ca2+ transporting 3): ISO from ClinVar PMID:25741868
- Snap25 (synaptosome associated protein 25): ISO from ClinVar PMID:25741868
- Arhgef9: ISO from ClinVar PMID:28492532
- Atxn7: ISO from CTD PMID:25664129
- Ndrg1: ISO from ClinVar PMID:25741868
- Arid1a: ISO from ClinVar PMID:25741868
- Snx14: ISO from ClinVar PMID:28492532
- Kcnq2 (potassium voltage-gated channel subfamily Q member 2): ISO from ClinVar PMID:16916607
- Gaa: ISO from ClinVar PMID:11071489
- Sugct: ISO from ClinVar PMID:18925613
- Nrg1: ISO from CTD PMID:22226049
- Abca4: ISO from ClinVar PMID:11017087
- Adora2a: ISO from CTD PMID:26526685
- Chd3: ISO from ClinVar PMID:22495309
- Pyroxd1: ISO from ClinVar PMID:28492532
- Atrx: ISO from ClinVar PMID:25741868
- Camsap1: ISO from ClinVar PMID:25741868
- Blm: ISO from ClinVar PMID:25741868
- Prkcg: ISO from ClinVar PMID:26467025
- Cited2: ISO from ClinVar PMID:25741868
- Dlat: ISO from ClinVar PMID:28492532
- Atp2a1: ISO from ClinVar PMID:28492532
- Polg: ISO from ClinVar PMID:14745080
- Pms2: ISO from ClinVar PMID:28492532
- Oprm1: ISO from CTD PMID:20298714
- Aldh7a1: ISO from ClinVar PMID:16491085
- Bicd2: ISO from ClinVar PMID:28492532
- Etfdh: ISO from ClinVar PMID:16510302
- Lzts1: ISO from ClinVar PMID:28492532
- Dnmt3a: ISO from ClinVar PMID:25741868
- Arc: ISO from CTD PMID:20298714
- Gstp1: severity, ISO PMID:19051221
- Slc2a10 (solute carrier family 2 member 10): ISO from ClinVar PMID:17935213
- Scn1a: ISO from CTD PMID:12907273
- Aldh18a1: ISO from ClinVar PMID:28492532
- Dst: ISO from ClinVar PMID:25741868
- Tubb3: ISO from ClinVar PMID:25741868
- Vrk1: ISO from ClinVar PMID:19646678
- Csgalnact1 (chondroitin sulfate N-acetylgalactosaminyltransferase 1): ISO from ClinVar PMID:28492532
- Col4a1: ISO from ClinVar PMID:17078022
- Pigt: ISO from ClinVar PMID:25741868
- Tbc1d24: ISO from ClinVar PMID:25741868
- Rtn4ip1: ISO from ClinVar PMID:28492532
- Gstm1: susceptibility, ISO PMID:16160620
- Atrn: ISO from ClinVar PMID:28492532
- Notch1: ISO from ClinVar PMID:18593716
- Coq8a: ISO from ClinVar PMID:22036850
- Wdr45: ISO from ClinVar PMID:23176820
- Uts2: ISO from CTD PMID:16160878
- Otc: ISO from ClinVar PMID:25433810
- Pah: ISO from ClinVar PMID:10394930
- Sbds: ISO from ClinVar PMID:12496757
- Esrrg: ISO from ClinVar PMID:25741868
- Zfp335: ISO from ClinVar PMID:19131338
- Mt2: ISO from CTD PMID:16216453
- Rsph4a: ISO from ClinVar PMID:16199547
- Tsen34: ISO from CTD PMID:18711368
- Gamt: ISO from ClinVar PMID:24415674
- Dok7: ISO from ClinVar PMID:16917026
- Ighmbp2 (immunoglobulin mu DNA binding protein 2): ISO from ClinVar PMID:28492532
- Acadm: ISO from ClinVar PMID:20434380
- Tmem67: ISO from ClinVar PMID:17397051
- Nf1: ISO from ClinVar PMID:10678181
- Pik3cd: ISO from ClinVar PMID:25741868
- Map2k2: ISO from ClinVar PMID:24033266
- Chit1: ISO from ClinVar PMID:25741868
- Stxbp1 (syntaxin binding protein 1): ISO from ClinVar PMID:18414213
- Trpm3: ISO from ClinVar PMID:25741868
- Clpb (ClpB family mitochondrial disaggregase): ISO from ClinVar PMID:16199547
- Hbb-b1: ISO from ClinVar PMID:1353069
- Cldn5: ISO from ClinVar PMID:25741868
- Mpo: ISO from ClinVar PMID:15108282
- Gnao1: ISO from ClinVar PMID:25741868
- Scnn1b: ISO from ClinVar PMID:25741868
- Spg11: ISO from ClinVar PMID:18079167
- Tsen54: ISO from CTD PMID:18711368
- Col12a1: ISO from ClinVar PMID:25741868
- Stk11 (serine/threonine kinase 11): ISO from ClinVar PMID:25741868
- Smarca4: ISO from ClinVar PMID:25741868
- Arhgef15 (Rho guanine nucleotide exchange factor 15): ISO from ClinVar PMID:28492532
- Scn4a: ISO from ClinVar PMID:1310898
- Myt1l: ISO from ClinVar PMID:25741868
- Slc12a6: ISO from ClinVar PMID:28492532
- Col1a2: ISO from ClinVar PMID:11288717
- Med13: ISO from ClinVar PMID:25741868
- Micu1: ISO from CTD PMID:24336167; ISO from ClinVar PMID:25741868
- Ctnnb1: ISO from ClinVar PMID:25741868
- Cacna1d: ISO from ClinVar PMID:26680202
- Fosb: ISO from CTD PMID:10600402
- Acd: ISO from ClinVar PMID:28492532
- Gabrb2: ISO from ClinVar PMID:25741868
- Cln5: ISO from ClinVar PMID:18414213
- Mtfmt: ISO from ClinVar PMID:25741868
- Tet3: ISO from ClinVar PMID:25741868
- Agk: ISO from ClinVar PMID:28492532
- Tcap: ISO from ClinVar PMID:23861362
- Drd2: ISO PMID:10220438; ISO from CTD PMID:6858777
- Yars2: ISO from ClinVar PMID:25741868
- Crh: ISO from CTD PMID:21618986
- Slc2a1: ISO from ClinVar PMID:21555602
- Plec: ISO from ClinVar PMID:25741868
- Hexa: ISO from ClinVar PMID:12108829
- Slc19a2: ISO from ClinVar PMID:25741868
- Slc12a2: ISO from CTD PMID:15135928
- Itpr1 (inositol 1,4,5-trisphosphate receptor, type 1): ISO from ClinVar PMID:10664581
- Fbn1: ISO from ClinVar PMID:25741868
- Efnb3: ISS from MouseDO
- Mme (membrane metallo-endopeptidase): ISO from ClinVar PMID:25741868
- Gphn: ISO from ClinVar PMID:28492532
- Cnr1: ISO from CTD PMID:10802025
- Mcph1: ISO from ClinVar PMID:28492532
- Mylk (myosin light chain kinase): ISO from ClinVar PMID:25741868
- Rmnd1: ISO from ClinVar PMID:25741868
- Igf1: ISO from CTD PMID:33035625
- Dync1h1: ISO from ClinVar PMID:25741868
- Cacna1h (calcium voltage-gated channel subunit alpha1 H): ISO from ClinVar PMID:15048902
- Tpp1: ISO from ClinVar PMID:28492532
- Triobp: ISO from ClinVar PMID:24033266
- Chd2: ISO from ClinVar PMID:25741868
- Zmynd11: ISO from ClinVar PMID:25217958
- Kit: ISO from ClinVar PMID:25741868
- Kbtbd13: ISO from ClinVar PMID:28492532
- Dhdds: ISO from ClinVar PMID:28492532
- Emc1: ISO from ClinVar PMID:25741868
- Ndufs4: ISO from ClinVar PMID:28492532
- Kif1a: ISO from ClinVar PMID:25741868
- Drd3 (dopamine receptor D3): ISO from CTD PMID:12535962
- Foxg1: ISO from ClinVar PMID:1356269
- Adcy5 (adenylate cyclase 5): ISO from ClinVar PMID:11310626
- Fbn2: ISO from ClinVar PMID:24033266
- Lrsam1: ISO from ClinVar PMID:25741868
- Polr3a: ISO from ClinVar PMID:21855841
- Camk2b: ISO from ClinVar PMID:25741868
- Sgcb (sarcoglycan, beta): ISO from ClinVar PMID:25741868
- Setd2: ISO from ClinVar PMID:22495309
- Opa3: ISO from ClinVar PMID:25741868
- mt-Nd1: ISO from ClinVar PMID:25741868
- Mipep: ISO from ClinVar PMID:27799064
- Gba1: ISO from ClinVar PMID:10079102
- Sqstm1: ISO from ClinVar PMID:24042580
- Ifih1: ISO from ClinVar PMID:24686847
- Il12rb1: ISO from ClinVar PMID:28492532
- Slc6a1: ISO from ClinVar PMID:22495306
- Pdyn: ISO from CTD PMID:20298714
- Braf: ISO from ClinVar PMID:16439621
- Szt2: ISO from ClinVar PMID:25741868
- Eif2ak2: ISO from ClinVar PMID:25741868
- Tnfrsf4: ISO from ClinVar PMID:28492532
- Aars1: ISO from ClinVar PMID:25741868
- Ube3a: ISO from ClinVar PMID:11748306
- Unc80: ISO from ClinVar PMID:16199547
- Slc39a13: ISO from ClinVar PMID:28492532
- Cp: ISO from ClinVar PMID:16629161
- Tomm70: ISO from ClinVar PMID:25741868
- Tcf12: ISO from ClinVar PMID:23354436
- Acsl4: ISO from ClinVar PMID:11889465
- mt-Co1: ISO from ClinVar PMID:15647368
- Tlk2: ISO from ClinVar PMID:28492532
- Dmd: ISO from ClinVar PMID:25741868
- Tmc1: ISO from ClinVar PMID:24033266
- Stra6: ISO from ClinVar PMID:19839040
- Nlrp3: ISO from ClinVar PMID:11687797
- Tsc2: ISO from ClinVar PMID:25741868
- Spata7: ISO from ClinVar PMID:25741868
- Afg2a: ISO from ClinVar PMID:25741868
- Gtpbp3: ISO from ClinVar PMID:25741868
- Syt1: ISO from ClinVar PMID:25741868
- Ext2: ISO from ClinVar PMID:25741868
- Prkar1a: ISO from ClinVar PMID:21651393
- Bmpr1b: ISO from ClinVar PMID:25741868
- Mt1a: ISO from CTD PMID:16216453
- Sptan1: ISO from ClinVar PMID:28492532
- Xk: ISO from CTD PMID:11261514
- Septin9: ISO from ClinVar PMID:16186812
- Lias: ISO from ClinVar PMID:25741868
- Chrnb2: ISO from ClinVar PMID:26467025
- Nras: ISO from ClinVar PMID:25741868
- Htt: ISO from CTD PMID:20929960
- Smarce1: ISO from ClinVar PMID:28492532
- Chd5: ISO from ClinVar PMID:25741868
- Pmp22: ISO from ClinVar PMID:26467025
- Mfn2: ISO from ClinVar PMID:28492532
- Ttc21b: ISO from ClinVar PMID:21258341
- Scn11a (sodium voltage-gated channel alpha subunit 11): ISO from ClinVar PMID:25741868
- Gucy2e (guanylate cyclase 2E): ISO from ClinVar PMID:10951519
- Syncrip: ISO from ClinVar PMID:25741868
- Cntnap2: ISO from ClinVar PMID:28492532
- Drd1: ISO from CTD PMID:6858777
- Pts: ISO from ClinVar PMID:17576681
- Gjb2: ISO from ClinVar PMID:10204859
- Cask: ISO from ClinVar PMID:25741868
- Cacna1a: ISO from ClinVar PMID:25741868
- Kcna2: ISO from ClinVar PMID:28492532
- Msl3: ISO from ClinVar PMID:25741868
- Kcnq3: ISO from ClinVar PMID:28492532
- Folr1: ISO from CTD PMID:19732866

Genes annotated directly: ISO from ClinVar (36):
Pnpla3, Afg3l2, Sms, Zfp469, Nprl3, Cog4, Pdzd4, Gabra6, Ash1l, mt-Atp6, Toe1, Tcf4, Grin2d, Pdx1, mt-Cytb, Syt12, Nfia, Hspb1, Topors, Eef1a2, Efcab5, Deaf1, Cdon, mt-Nd4, Myh9,
Ttn, Emilin1, Matr3, Chd8, Galc, Rab3gap1, Bcap31, Galnt2, Kdm5b, Pura, Hnrnpu

Identifier: DOID:480
Synonyms: Dyskinesia Syndrome; dyskinesia syndromes; Etat Marbre; Movement Disorder; Movement Disorders; Movement Disorder Syndrome
Parent terms: is a central nervous system disease; is a brain disease
Child terms with annotated genes: guanidinoacetate methyltransferase deficiency (1); Parkinsonism (390); congenital mirror movement disorder (4); neurodevelopmental disorder with involuntary movements (2); choreatic disease (205); Stiff-Person syndrome (8); extrapyramidal and movement disease (1); Angelman syndrome (8); tic disorder (20); pantothenate kinase-associated neurodegeneration (4); multiple system atrophy (36); dystonia (277); progressive supranuclear palsy (11); Wilson disease (45); Beta-Ureidopropionase Deficiency (1); FETAL AKINESIA, RESPIRATORY INSUFFICIENCY, MICROCEPHALY, POLYMICROGYRIA, AND DYSMORPHIC FACIES (1); NEURODEVELOPMENTAL DISORDER WITH MICROCEPHALY AND MOVEMENT ABNORMALITIES (1); Dyskinesias (1120)
